Organism: Homo sapiens
Source: Harmonizome dataset Reactome Pathways 2024
Set type: pathway
Association: protein-pathway associations from curated pathways
Measurement: association by literature curation

Genes (12):
CREB1 EP300 FCER2 GZMB HES1 HES5 MAML1 MAML2 MAML3 MAMLD1 NOTCH2 RBPJ

Gene list: NOTCH2 intracellular domain regulates transcription
Link: https://reactome.org/PathwayBrowser/#/R-HSA-2197563
